Organism: Drosophila melanogaster
Source: Alliance of Genome Resources disease annotations
Evidence codes: IEA electronic annotation

Associated genes (40):
- Cat (Catalase): marker via orthology, IEA based on CAT (Hsa)
- LBR (Lamin B receptor): implicated via orthology, IEA based on DHCR7 (Hsa)
- CG4017 (uncharacterized protein): marker via orthology, IEA based on CPB2 (Hsa)
- Mvl (Malvolio): implicated via orthology, IEA based on SLC11A1 (Hsa)
- Hr96 (Hormone receptor-like in 96): implicated via orthology, IEA based on VDR (Hsa)
- Sod1 (Superoxide dismutase 1): marker via orthology, IEA based on SOD1 (Hsa)
- Ho (Heme oxygenase): marker via orthology, IEA based on HMOX1 (Hsa)
- CG8539 (uncharacterized protein): marker via orthology, IEA based on CPB2 (Hsa)
- Spn28Dc (Serpin 28Dc): marker via orthology, IEA based on SERPINE1 (Hsa)
- CG2915 (uncharacterized protein): marker via orthology, IEA based on CPB2 (Hsa)
- CG42264 (uncharacterized protein): marker via orthology, IEA based on CPB2 (Hsa)
- spok (spookier): implicated via orthology, IEA based on CYP1A1 (Hsa)
- Tl (Toll): marker via orthology, IEA based on TLR2 (Hsa), TLR4 (Hsa) | implicated via orthology, IEA based on TLR2 (Hsa), TLR4 (Hsa)
- spo (spook): implicated via orthology, IEA based on CYP1A1 (Hsa)
- CG17633 (uncharacterized protein): marker via orthology, IEA based on CPB2 (Hsa)
- Ance-4 (Ance-4): implicated via orthology, IEA based on ACE (Hsa)
- Ance-3 (Ance-3): implicated via orthology, IEA based on ACE (Hsa)
- Toll-9 (Toll-9): marker via orthology, IEA based on TLR2 (Hsa), TLR3 (Hsa) | implicated via orthology, IEA based on TLR2 (Hsa)
- CG8562 (uncharacterized protein): marker via orthology, IEA based on CPB2 (Hsa)
- CG10226 (uncharacterized protein): implicated via orthology, IEA based on ABCB1 (Hsa)
- CatB (Catalase B): marker via orthology, IEA based on CAT (Hsa)
- key (kenny): implicated via orthology, IEA based on IKBKG (Hsa)
- Mdr49 (Multi drug resistance 49): implicated via orthology, IEA based on ABCB1 (Hsa)
- Mdr65 (Multi drug resistance 65): implicated via orthology, IEA based on ABCB1 (Hsa)
- CG18417 (uncharacterized protein): marker via orthology, IEA based on CPB2 (Hsa)
- Tehao (tehao): implicated via orthology, IEA based on TLR2 (Hsa), TLR4 (Hsa) | marker via orthology, IEA based on TLR2 (Hsa), TLR4 (Hsa)
- CG3108 (uncharacterized protein): marker via orthology, IEA based on CPB2 (Hsa)
- ItgaPS4 (Integrin alphaPS4 subunit): implicated via orthology, IEA based on ITGA2 (Hsa)
- Acer (Angiotensin-converting enzyme-related): implicated via orthology, IEA based on ACE (Hsa)
- CG8560 (uncharacterized protein): marker via orthology, IEA based on CPB2 (Hsa)
- Mdr50 (Multi drug resistance 50): implicated via orthology, IEA based on ABCB1 (Hsa)
- Ance-5 (Ance-5): implicated via orthology, IEA based on ACE (Hsa)
- CG4408 (uncharacterized protein): marker via orthology, IEA based on CPB2 (Hsa)
- Ance (Angiotensin converting enzyme): implicated via orthology, IEA based on ACE (Hsa)
- CG8563 (uncharacterized protein): marker via orthology, IEA based on CPB2 (Hsa)
- Ance-2 (Ance-2): implicated via orthology, IEA based on ACE (Hsa)
- Sod3 (Superoxide dismutase 3): marker via orthology, IEA based on SOD1 (Hsa)
- CG32379 (uncharacterized protein): marker via orthology, IEA based on CPB2 (Hsa)
- scb (scab): implicated via orthology, IEA based on ITGA2 (Hsa)
- Nos (Nitric oxide synthase): implicated via orthology, IEA based on NOS3 (Hsa)

Disease: Behcet's disease
An autoimmune disease that is characterized by mucocutaneous manifestations, including recurrent oral and genital ulcerations, ocular manifestations, especially chronic relapsing uveitis, and systemic vasculitis involving arteries and veins of all sizes.
Identifier: DOID:13241
Synonyms: Adamantiades-Behcet disease; Adamantiades-Behcet Diseases; BD; Behcet's Syndrome; Behcet disease; Behcet Syndrome
Parent terms: is a autoimmune disease of cardiovascular system; is a anterior uveitis; is a mouth disease; is a primary immunodeficiency disease; is a vasculitis; is a Hereditary Autoinflammatory Diseases; is a vascular skin disease
